# long-chain fatty-acyl-CoA metabolic process

Organism: Candida albicans SC5314
Source: Gene Ontology annotations
Aspect: biological process
Evidence codes: IBA biological aspect of ancestor

The chemical reactions and pathways involving long-chain fatty-acyl-CoAs, any derivative of coenzyme A in which the sulfhydryl group is in a thioester linkage with a long-chain fatty-acyl group. A long-chain fatty acid has an aliphatic tail containing 13 to 22 carbons.

Genes annotated directly (1):
- FAA4 (long-chain fatty acid-CoA ligase): involved in, IBA

Identifier: GO:0035336
Synonyms: long-chain fatty acyl CoA metabolic process; long-chain fatty acyl-CoA metabolism
Parent terms: is a fatty-acyl-CoA metabolic process
